Organism: Homo sapiens
Source: Harmonizome dataset HMDB Metabolites of Enzymes
Set type: metabolite
Association: protein-metabolite associations by manual literature curation
Measurement: association by literature curation

Genes (34):
- APOA1 (apolipoprotein A1)
- APOA4 (apolipoprotein A4)
- APOA5 (apolipoprotein A5)
- APOB (apolipoprotein B)
- APOC3 (apolipoprotein C3)
- APOE (apolipoprotein E)
- CD36 (CD36 molecule (CD36 blood group))
- CEL (carboxyl ester lipase)
- CES1 (carboxylesterase 1)
- CETP (cholesteryl ester transfer protein)
- CPT1A (carnitine palmitoyltransferase 1A)
- CPT1B (carnitine palmitoyltransferase 1B)
- CPT2 (carnitine palmitoyltransferase 2)
- DGAT1 (diacylglycerol O-acyltransferase 1)
- DGAT2 (diacylglycerol O-acyltransferase 2)
- LIPA (lipase A, lysosomal acid type)
- LIPC (lipase C, hepatic type)
- LIPE (lipase E, hormone sensitive type)
- LIPF (lipase F, gastric type)
- LIPG (lipase G, endothelial type)
- LPL (lipoprotein lipase)
- MGLL (monoglyceride lipase)
- MOGAT1 (monoacylglycerol O-acyltransferase 1)
- MOGAT2 (monoacylglycerol O-acyltransferase 2)
- MOGAT3 (monoacylglycerol O-acyltransferase 3)
- MTTP (microsomal triglyceride transfer protein)
- P4HB (prolyl 4-hydroxylase subunit beta)
- PLB1 (phospholipase B1)
- PNLIP (pancreatic lipase)
- PNLIPRP1 (pancreatic lipase related protein 1)
- PNLIPRP2 (pancreatic lipase related protein 2 (gene/pseudogene))
- PNPLA3 (patatin like domain 3, 1-acylglycerol-3-phosphate O-acyltransferase)
- PNPLA4 (patatin like domain 4, phospholipase and triacylglycerol lipase)
- SLC27A1 (solute carrier family 27 member 1)

Set: TG(14:1(9Z)/20:1(11Z)/20:2n6)
Link: http://www.hmdb.ca/metabolites/HMDB47987
